Organism: Homo sapiens
Source: ChEA3 tissue library, upper GI
Content: genes co-expressed with the factor in samples of this tissue

Co-expressed genes (300):
RETNLB, PTGDR, GRIN1, SLC6A7, URAD, GAL3ST2, RP11-47A17.2, RP11-434H6.2, NXPE1, RP11-578F21.6, ZNF965P, AC024060.1, SPMAP2L, TMEM72, SRD5A3P1, MUC2, FOXE3, RXFP4, ELOA2, NXPE4, RP11-382N13.3, RBMXL3, HIRAP1, SDHDP2, PCDH8P1,
GSG1L, RP11-697N18.2, ALG1L8P, AC104073.1, PRB1, CCDC92B, BCRP8, CHAT, RPS3P2, KCNA6, RP11-241M13.2, KB-1247B1.1, DUSP8P2, AC017028.1, RP5-998G20.1, CHCHD4P4, PVRIG2P, KIR3DS1, NEU4, GPT, FAM47A, UGT1A13P, RP11-148O7.2, CEACAM16, FKBP1AP2,
CTC-344H19.6, CDC42EP3P1, RP11-77K12.1, WNK2, RP11-7G12.2, ATOH1, PCK1, RP11-15J10.9, AC129492.1, RP11-328P23.3, TRBV29OR9-2, RP5-1061H20.3, RP11-95J11.1, H3-4, YR211F11.2, AC092384.1, AC005838.2, AGGF1P6, RP11-212F11.1, RP11-43P8.2, SOWAHA, MYL6BP1, AC018867.1, DDI1, RP11-560G2.2,
RP11-451H23.1, SLC32A1, RP11-172C16.5, AC096649.1, ITIH3, DISP2, CTB-25J19.1, CDX1, CDX2, RP11-62C3.10, SP8, GP9, TMEM238, NRSN1, RP11-613E4.4, ZNF511-PRAP1, MTCO3P9, DGKZP1, WFDC6, REPS2, FCGBP, YTHDF1P1, ANGPTL8, DADB-127H9.10, OAZ2,
RP11-440E5.1, DGKQ, RP11-407N17.2, HTATSF1P2, AMN, PROB1, STUM, AIFM3, RP4-659I19.1, CTAGE14P, CA7, CTD-3222D19.2, RP11-641C17.1, OMP, RP11-343B22.2, SPACA4, MYO7B, KCNJ9, RP11-795J1.2, RP11-823P9.3, TYRO3P, RP11-172C16.4, PHGR1, HOXA11, KLK15,
RP11-349G13.3, FOXD2, LGALS4, ARHGEF10L, CES3, RP11-255H23.5, OR2A13P, LEFTY1, PPP2R2DP1, RP11-346C16.2, RP11-141C7.3, AJM1, H2AZP6, CDHR1, MYO1D, UGT1A9, ZFHX3, LA16C-360H6.2, ZIC3, C17orf100, ABCG8, ANKRD30BL, EIF4HP2, RPL35AP30, SKOR2,
RNF113B, RP11-12J10.3, NPY4R, ABR, TUBAL3, CC2D1A, RP11-1007J8.1, SBF1P1, GULOP, RP11-379I19.2, AGGF1P2, PRELID1P3, MAB21L2, TRPM4, NRARP, ACSS2, UBE2FP1, GUSBP8, LETM1P2, RP11-678G14.5, TPM3P7, NEURL1, RP11-780M14.1, PADI2, TRAJ33,
CDSN, SLC25A6P3, LLGL2, BICDL2, CTD-2547E10.3, HSD11B2, DUX4L9, RP11-807H22.6, CCDC87, USP35, RP11-357K9.2, RP4-800G7.3, EPPK1, BUB1P1, CLDN3, RAB19, THEM6, KCNV2, RP11-169D4.4, RP11-314N13.10, SH3GL1P2, ATF4P3, NOTCH1, CCNJP2, MPST,
AC114812.5, SNRNP70, ANO7, MYH14, CAPN15, ATP2A3, AC133644.3, RP11-476C8.2, MYO9B, NXPE2, HMGA1P2, RP11-110J1.2, HOXC12, RP11-443P15.2, CTD-2266L18.1, TFAP2E, IL17RE, RP11-208G20.3, RP11-424M22.1, PCNAP1, AC009299.5, SPIRE2, RP11-497H16.5, RP11-203L2.3, SATB2,
LRRC26, GNG10P1, BEST2, ARL2BPP7, RP4-775C13.2, RP11-354B3.1, MS4A12, RP11-80H5.5, LDHD, DTX2P1, GAPDHP27, ZZEF1, RP11-181D18.4, ITPKA, NHERF4, VPS51, CTD-2012J19.1, KRT19P6, SLC34A3, RP11-525G12.1, BAIAP2L2, ENTPD8, MCF2L, RP11-178C3.8, RP11-666F17.2,
WFDC13, HNRNPUL2-BSCL2, ZNRF2, TNRC18, FBXL8, AC024937.4, CTC-398G3.6, ZBTB7A, AC019206.1, RP11-131O15.2, TRIM15, RABL6, BTF3P12, MUC4, REXO1, CRACR2B, LONRF3, SACK1E, HS3ST4, CFD, DDTP1, POLR2KP2, RP11-98J23.1, CROCC, RP11-49C9.2,
EPS8L3, SDHAP1, KIFC2, RAD51L3-RFFL, RP11-731D1.1, RAET1M, MICAL3, CLEC4F, HR, QTRT1P1, GPR75-ASB3, EFNA2, LRRIQ4, ACADS, GAK, AC003005.4, RP11-15E1.6, PKD1P1, ADCY6, RP11-702C7.1, RPEP3, ITM2C, NR5A2, RP11-232A1.2, CHP2

Transcription factor: HAND1 (heart and neural crest derivatives expressed 1)
